GOCC_LEWY_BODY
Mus musculus, MSigDB 2026.2.Mm, GO cellular component

Lewy body

Exact source: GO:0097413

Members (9):
Lrrk2 Fbxo7 Atf4 Herpud1 Gpx1 Wsb1 Sqstm1 Nub1 Arih1
